Disease: Akinetic Petit Mal
Species: Homo sapiens
Database: DisGeNET, curated associations
UMLS: C0001890
Class: Disease or Syndrome

Associated genes (7):
- CACNA1A (calcium voltage-gated channel subunit alpha1 A): score 0.30; CTD; 1 papers
- GABRB3 (gamma-aminobutyric acid type A receptor subunit beta3): score 0.30; CTD; 1 papers
- JRK (Jrk helix-turn-helix protein): score 0.30; CTD; 1 papers
- CACNA1H (calcium voltage-gated channel subunit alpha1 H): score 0.30; CTD; 0 papers
- CACNA2D2 (calcium voltage-gated channel auxiliary subunit alpha2delta 2): score 0.30; CTD; 1 papers
- KCNK9 (potassium two pore domain channel subfamily K member 9): score 0.30; CTD; 1 papers
- EFHC1 (EF-hand domain containing 1): score 0.30; CTD; 0 papers
